Organism: Homo sapiens
Source: Harmonizome dataset DisGeNET Gene-Disease Associations
Set type: disease
Association: gene-disease associations curated from genetic association studies
Measurement: genetic association by data aggregation from genome-wide association and other genetic association studies

Genes (73):
- FANCB (FA complementation group B)
- MLH1 (mutL homolog 1)
- TYMS (thymidylate synthetase)
- ESR1 (estrogen receptor 1)
- MGMT (O-6-methylguanine-DNA methyltransferase)
- EPCAM (epithelial cell adhesion molecule)
- PMS2 (PMS1 homolog 2, mismatch repair system component)
- CDX2 (caudal type homeobox 2)
- OPA1 (OPA1 mitochondrial dynamin like GTPase)
- CCNO (cyclin O)
- MUC5AC (mucin 5AC, oligomeric mucus/gel-forming)
- PMS1 (PMS1 homolog 1, mismatch repair system component)
- PRRT2 (proline rich transmembrane protein 2)
- CD80 (CD80 molecule)
- NF1 (neurofibromin 1)
- ALCAM (activated leukocyte cell adhesion molecule)
- SOX9 (SRY-box transcription factor 9)
- PLK1 (polo like kinase 1)
- MSH3 (mutS homolog 3)
- CD274 (CD274 molecule)
- PDCD1 (programmed cell death 1)
- TGFBR2 (transforming growth factor beta receptor 2)
- PAX5 (paired box 5)
- ERBB2 (erb-b2 receptor tyrosine kinase 2)
- PIK3CA (phosphatidylinositol-4,5-bisphosphate 3-kinase catalytic subunit alpha)
- MDC1 (mediator of DNA damage checkpoint 1)
- DICER1 (dicer 1, ribonuclease III)
- MBD4 (methyl-CpG binding domain 4, DNA glycosylase)
- PTEN (phosphatase and tensin homolog)
- POLE (DNA polymerase epsilon, catalytic subunit)
- FOXP3 (forkhead box P3)
- ERCC1 (ERCC excision repair 1, endonuclease non-catalytic subunit)
- CASP7 (caspase 7)
- BAX (BCL2 associated X, apoptosis regulator)
- MRC1 (mannose receptor C-type 1)
- APC (APC regulator of Wnt signaling pathway)
- IKZF1 (IKAROS family zinc finger 1)
- BAAT (bile acid-CoA:amino acid N-acyltransferase)
- BRCA2 (BRCA2 DNA repair associated)
- TGFB1 (transforming growth factor beta 1)
- HRAS (HRas proto-oncogene, GTPase)
- CASP3 (caspase 3)
- CHEK2 (checkpoint kinase 2)
- NF2 (NF2, moesin-ezrin-radixin like (MERLIN) tumor suppressor)
- EGFR (epidermal growth factor receptor)
- MSH6 (mutS homolog 6)
- MSH2 (mutS homolog 2)
- FBXO11 (F-box protein 11)
- SELENOP (selenoprotein P)
- MUC2 (mucin 2, oligomeric mucus/gel-forming)
- HIF1A (hypoxia inducible factor 1 subunit alpha)
- MLH3 (mutL homolog 3)
- SMARCB1 (SWI/SNF related BAF chromatin remodeling complex subunit B1)
- IGF2R (insulin like growth factor 2 receptor)
- PIK3CB (phosphatidylinositol-4,5-bisphosphate 3-kinase catalytic subunit beta)
- FAP (fibroblast activation protein alpha)
- MAP3K11 (mitogen-activated protein kinase kinase kinase 11)
- TP53 (tumor protein p53)
- CDKN2A (cyclin dependent kinase inhibitor 2A)
- CHFR (checkpoint with forkhead and ring finger domains)
- MCM9 (minichromosome maintenance 9 homologous recombination repair factor)
- KRAS (KRas proto-oncogene, GTPase)
- BRCA1 (BRCA1 DNA repair associated)
- BRAF (B-Raf proto-oncogene, serine/threonine kinase)
- CDK4 (cyclin dependent kinase 4)
- CTNNB1 (catenin beta 1)
- ALDOB (aldolase, fructose-bisphosphate B)
- PTGS2 (prostaglandin-endoperoxide synthase 2)
- ARID1A (AT-rich interaction domain 1A)
- AR (androgen receptor)
- PINK1 (PTEN induced kinase 1)
- MUC6 (mucin 6, oligomeric mucus/gel-forming (gene/pseudogene))
- GBP5 (guanylate binding protein 5)

Gene set: Turcot Syndrome
Link: https://www.disgenet.org/browser/0/1/0/C1519702
